TCF20 (transcription factor 20)
Homo sapiens, ChEA3 tissue library, heart

Content: genes co-expressed with the factor in samples of this tissue

Co-expressed genes (300):
CHD8, PRR14L, NUP205, AGO1, NUP153, ACVR2B, BAZ1B, CKAP5, MSH6, PRKDC, WNK3, CRACD, SLC35B4, NUP50, MEX3C, KIAA1958, CPSF3, PPM1H, TNKS, NUP155, XRCC5, REST, SIN3A, ARHGAP32, TTC17,
ZSCAN29, RFWD3, CCNJ, KDM1A, ARID2, ZBTB34, TOPBP1, DNA2, CRKL, ZNF124, JADE3, ZNF792, ZSCAN12, RAD54L2, CCDC77, CSE1L, TTI1, ZBED4, ZNF730, NEO1, POLA1, PPAT, NONO, FANCD2, ZNF608,
KDM6A, ZNF286A, ZBTB24, BRIP1, SMARCAD1, MCM8, MSH2, KIAA0753, CECR2, SUV39H2, SMC3, NDC1, ZNF516, SP1, HELLS, CASK, ZNF134, CCDC138, SGPL1, PRPF8, CLCN5, PTPN13, POGK, WAPL, CNOT1,
ZFYVE9, FLVCR1, MINAR1, LRIG3, FAM234B, WDHD1, SLX4IP, ACACA, TLK2, ZNF473, ZNF280C, TP53BP1, NPM1, CHEK1, ZNF737, ARHGAP19, STIL, RBM12, POLE, BRWD3, SFPQ, CHD1L, NUP160, KIF15, CAPRIN1,
ZNF93, PDCD11, SELENOI, ZSCAN25, FUBP1, ZNF334, MAP3K9, FBXO5, WDR19, MED1, IPO9, ANAPC1, RRP1B, ZNF195, CBX5, SETD2, FANCI, XRN2, ZGRF1, NFYA, ZIK1, TRIM71, LPIN2, LGR4, EML4,
PRRC2C, HTT, CBX1, GRIN2B, ADGRV1, YEATS2, NLN, CEP72, DEPDC1B, TET1, DICER1, MCM10, ZMYND8, ICE1, SIMC1, STRBP, LARS1, S100PBP, CSNK2A2, SMARCC1, UTP20, PAXIP1, ZNF318, E2F5, DDX55,
POU2F1, MASTL, GDI2, DDX52, DLG5, RP11-598P20.3, ZDBF2, AADAT, ZNF207, BNIP3P17, ZDHHC23, PUM1, APAF1, TTF2, ZNF623, PLCH1, URB2, IPO5, SMC1A, MBTD1, SKA1, ANKRD45, ZFP62, SKIL, VCAN,
ZMYM4, FIRRM, EZH2, RPL6, ZNF740, FADS1, QSER1, MTOR, C5, LRP6, GINS1, CTNND1, MAGI3, PROKR1, ZNF852, AMER1, MID1, P3H2, HACD3, TTLL4, RFX3, HNRNPR, ATP6V0A2, TPM3P9, KIF4A,
GSTCD, CELSR3, ZNF660, CDC7, HUWE1, NUP188, DTL, DENND11, NR6A1, CHD6, CAMSAP1, TCF12, ZNF681, SUDS3, NIPBL, SALL1, CPAP, ZSCAN21, ZNF35, SNRNP200, SPDL1, UNC5D, GXYLT1, DDX18, NSD3,
DDIAS, HMGXB4, ZNF391, CPSF6, HAUS6, ZNF92, SCML2, NEMP1, POLD3, WDR27, SENP5, CTCF, POMK, RNFT2, ZNF43, DDX31, H1-3, MTF2, SEMA3E, HEATR6, POFUT3, PWWP2A, CCKBR, KDM3B, ZRANB3,
CCDC150, ESPL1, KIF18A, POLR3C, DNMT3A, TNKS2, HLCS, OTUD3, VEZT, EXO1, SLC37A3, CCDC14, SETDB1, HASPIN, CSTF1, BRD8, FAM169A, SALL4, SLC16A9, CSTF3, GREB1L, ZNF280B, RBBP8, WDR43, PAICS,
PRKCI, ADGRL2, SINHCAF, TTC28, FAT3, SRPK1, AHCTF1, ZNF749, STOX1, SYNRG, MIS12, CDCA7, INTS2, KIF23, TIAM1, NUP98, WDCP, ZNF708, TPR, ZNF606, ZBTB33, FGD6, WDR35, MAPK10, RNF4
